Organism: Mus musculus
Source: Mouse Genome Informatics, Mammalian Phenotype annotations of single-gene genotypes

Genes whose perturbation gives this phenotype (3):
- BC004004 (cDNA sequence BC004004): BC004004<em1Nju>/BC004004<em1Nju> PMID:35820707
- Col1a1 (collagen, type I, alpha 1): Col1a1<m1Btlr>/Col1a1<m1Btlr> PMID:28916811
- Rgn (regucalcin): Rgn<tm1Aish>/Y PMID:19482009

Phenotype: decreased hydroxyproline level
reduction in the amount of hydroxyproline, a non-proteinogenic alpha-amino acid that is a major component of collagen and plays a key role in the stability of the collagen triple helix
Identifier: MP:0030679
Synonyms: reduced hydroxyproline level
Parent terms: is a decreased amino acid level; is a abnormal hydroxyproline level
